# Usf1 (upstream transcription factor 1) (part 2 of 2)

Organism: Mus musculus
Source: UniBind robust binding sites
Method: ChIP-seq peaks with a well-placed motif match, within 1000 bases of a transcription start site; from most of the collection's experiments

Genes with a site, most supported first, continued:
Zfp287, Mir6923, Vamp2, Aloxe3, Trp53, Tmem102, Gps2, Eif5a, Ybx2, Gabarap, Dvl2, Slc16a13, Gm21988, Rnasek, Pelp1, Mink1, Gm12319, Rabep1, C1qbp, Derl2, Mis12, Pimreg, Camkk1, 4732414G09Rik, Ctns,
Shpk, Mnt, Gm16075, Slc46a1, ENSMUSG00000085941, Rab11fip4os2, ENSMUSG00000084969, Cdk5r1, ENSMUSG00000081342, Hnf1b, Ypel2, Trim37, Gm11491, Supt4a, Msi2, C030037D09Rik, Akap1, Scpep1, Trim25, LOC108167922, Luc7l3, Hoxb7, Hoxb4, Hoxb3, Nfe2l1,
Arhgap23, A830036E02Rik, Krtap4-25, Ifi35, Nbr1, Asb16, Rpl38, Trim65, Cep295nl, Arhgdia, ENSMUSG00000102881, Rab10os, Dnmt3a, 5033421B08Rik, Gm4804, Slc66a3, Id2, Snx13, Gm17056, Akap6, ENSMUSG00000112487, Arf6, ENSMUSG00000052673, Dact1, Snapc1,
Gm39473, Plekhg3, Mir5135, Gphn, Gm48226, Atp6v1d, Eif2s1, Erh, Slc39a9, ENSMUSG00000113881, Mlh3, Slirp, ENSMUSG00000079036, Zc3h14, Gm48382, Ttc7b, Asb2, Glrx5, ENSMUSG00000113722, Atg2b, Hhipl1, Gm3379, ENSMUSG00000112940, ENSMUSG00000097081, 2810029C07Rik,
Clba1, Macc1, Pfkp, H4c17, Mir1983, Gm29675, Gm11382, 4930447K03Rik, Prpf4b, ENSMUSG00000113170, Gcnt2, Gm10790, Gm5083, ENSMUSG00000113987, Stmnd1, Cenpp, Nol8, ENSMUSG00000118398, Spata31e1, Gm48052, ENSMUSG00000113227, Syk, Gm48623, Gm47360, Spata31d1b,
Mir27b, Mir23b, Mir3074-1, Mir24-1, Gm47194, Zfp458, Gm17039, Gm28044, Zfp953, ENSMUSG00000113909, Lrrc14b, ENSMUSG00000114634, Gm47216, Zbed3, Iqgap2, Enc1, Gm5086, Foxd1, ENSMUSG00000092116, ENSMUSG00000103545, Mccc2, Gm37830, Gm54655, Map3k1, ENSMUSG00000085204,
Gm47464, Zbtb35, Pdhb, ENSMUSG00000114937, Samd8, Rps24, Sfmbt1, Ncoa4, Gm7707, Gm30556, Gm15222, Rnase4, Ang, Mettl17, Gm49130, Gm37820, Gata4, ENSMUSG00000114446, Sorbs3, ENSMUSG00000115002, Gm30246, Elf1, Olfm4, Obi1, ENSMUSG00000085133,
Ttc33, ENSMUSG00000087532, Dab2, Lifr, ENSMUSG00000115151, Mtmr12, Cdh9, Otulin, Cpq, Ncald, Angpt1, ENSMUSG00000097805, Sybu, Gm49211, Has2os, Fbxo32, Gm15943, Asap1, Ccn4, Dennd3, Ly6d, Gm37042, Ly6l, Scrib, BC024139,
Gm17271, ENSMUSG00000115920, Il2rb, ENSMUSG00000097085, Micall1, Gm10863, Kcnj4, Rpl3, ENSMUSG00000105167, Rbx1, L3mbtl2, ENSMUSG00000116157, Mei1, Rrp7a, 5031439G07Rik, Siral2, Fbln1, Mapk12, ENSMUSG00000095169, Gm49173, Kansl2, Gm49437, ENSMUSG00000116506, ENSMUSG00000116223, ENSMUSG00000095635,
Aqp5, Racgap1, Mir1941, Krt80, Krt86, ENSMUSG00000115983, Hoxc13, Hoxc12, Hoxc11, Cbx5, Tfap4, Dnaja3, Nmral1, Mettl22, 2610318N02Rik, Mir130b, Mir301b, AA914427, Slc25a1, Ap2m1, Igf2bp2, ENSMUSG00000087979, Tmem44, AV205837, Gm49736,
Gm15743, Gm46560, Nrros, Gm15657, ENSMUSG00000116916, ENSMUSG00000116728, Hcls1, Pla1a, Plcxd2, Mir5118, Gm21816, ENSMUSG00000102344, Mir99ahg, Tiam1, Urb1, Eva1c, Son, Gart, Pigp, Ttc3, Vps26c, Dyrk1a, Hmgn1, Itgb2l, Fam3b,
Prdm15, Gm49797, Synj2, ENSMUSG00000076038, ENSMUSG00000099797, Mrpl18, Tcp1, Ppp2r1a, Gm49761, Zfp820, Zfp995, Prss41, Gm50025, Mcrip2, Gm50274, Uqcc2, Ip6k3, Gm26724, Fkbp5, Srpk1, Pxt1, Srsf3, Gm16196, Gm36199, ENSMUSG00000117575,
Cyp4f14, Hnrnpm, Ndufa7, Rps28, Tapbp, Gm19412, Brd2, H2-DMa, Atf6b, Ehmt2, Neu1, Lst1, Ddx39b, Tubb5, Trim39, Adgrf2, Runx2, Gm25008, Plin4, Sema6b, Clpp, Gm49862, Dreh, Dlgap1, Gm9320,
Gm25406, Gm49881, Gm37555, Gm49985, Ston1, Nrxn1, ENSMUSG00000084719, ENSMUSG00000088342, Gm29992, Gm50097, ENSMUSG00000055771, ENSMUSG00000097413, Wdr36, Apc, ENSMUSG00000104225, BC037039, Gm38182, ENSMUSG00000118056, Nr3c1, Mcc, Ppic, Synpo, Camk2a, Ppargc1b, ENSMUSG00000097324,
Txnl1, Wdr7, Zfp532, ENSMUSG00000117992, Pmaip1, Tcf4, ENSMUSG00000076229, ENSMUSG00000117754, Zbtb7c, Ark2n, ENSMUSG00000056682, Siglec15, 4930445N18Rik, Cpt1a, ENSMUSG00000117739, Chka, Gstp3, Tmem134, Aip, Rad9a, Gm30082, A930001C03Rik, Drap1, AI837181, ENSMUSG00000043488,
Neat1, ENSMUSG00000098986, Pola2, Snx15, Batf2, Lrrn4cl, Stx3, Osbp, D030056L22Rik, Klf9, Spata6l, Prkg1, Ifit3b, A830019P07Rik, Fgfbp3, Aldh18a1, Gm27042, Gm16027, Zdhhc16, Exosc1, Pprc1, Gm50339, Hspa12a, Gm28351, ENSMUSG00000087355,
Frmd4a, Dhtkd1, ENSMUSG00000087485, Gm38386, Celf2, Pter, Gm13348, Etl4, Enkur, Thnsl1, Apbb1ip, Gm13415, Nacc2, Spout1, Lrrc8a, ENSMUSG00000100747, Tor1a, BC005624, Abl1, Nup214, Angptl2, Gm13537, ENSMUSG00000086904, ENSMUSG00000081496, Nek6,
Gm13470, Gm13491, Stam2, 5330411J11Rik, Tank, Scn2a, Ttc21b, ENSMUSG00000081257, Cers6, Dlx2, Wipf1, Hoxd3, Sestd1, ENSMUSG00000084101, Ube2e3, Itprid2, Tfpi, Timm10, Celf1, Rapsn, ENSMUSG00000075036, Mir7000, Syt13, Cd82, Hsd17b12,
Trim44, Slc1a2, Nat10, Prrg4, Bdnf, Gm20638, Hypk, Frmd5, Usp50, Ap5s1, Tmem230, Smim26, Entpd6, Mcts2, Ccm2l, Bpifb4, 1700003F12Rik, Gm14257, Tgif2, Manbal, Gm14221, Lpin3, Zfp335, Zfp335os, Gm11461,
Znfx1, Zfas1, Gm25878, ENSMUSG00000098430, Slc9a8, Zfp64, Gm14271, Psma7, Ss18l1, Gm14398, Tpd52, Fabp4, Ca13, ENSMUSG00000082766, Fndc3b, Mir7008, Afg2a, Nudt6, Gm5148, ENSMUSG00000106000, ENSMUSG00000104166, Maml3, Gm30074, Dclk1, Mbnl1,
Ccnl1, Gm37305, ENSMUSG00000088597, Fcrl1, Bglap2, Atp8b2, S100a14, Prr9, S100a10, Rorc, Ctss, Adamtsl4, Otud7b, Gm38227, Prkab2, Notch2, Man1a2, ENSMUSG00000082415, Atp1a1, Gm43260, Gm29560, Wdr77, Atp5pb, Gm42890, Csf1,
Gnai3, Sypl2, ENSMUSG00000105961, Stxbp3, 1700061I17Rik, Rwdd3, ENSMUSG00000106455, ENSMUSG00000105784, Arsj, Egf, Gar1, Manba, Gm4861, Mir6380, Bmpr1b, Gm33651, Gm43616, Gm10287, Nexn, Wls, ENSMUSG00000055216, Bpnt2, Asph, Tmem64, Faxc,
Ndufaf4, Ufl1, Rragd, Cnr1, Akirin2, Cavin4, Zfp462, Pakap, Gm12596, Trim32, Ttc39b, ENSMUSG00000086413, Gm12635, Cyp2j6, Cachd1, Sgip1, Prdx1, Dynlt4, Btbd19, B4galt2, Gm12841, Gm12959, Mfsd2a, ENSMUSG00000086443, Akirin1,
Zmym6, ENSMUSG00000087470, Rnf19b, 1700086P04Rik, ENSMUSG00000087575, Khdrbs1, Ptp4a2, Smpdl3b, Fam76a, Zfp593, Mtfr1l, Runx3, ENSMUSG00000086884, 1700029M20Rik, Cnr2, Gm13001, Usp48, Sh2d5, Pla2g5, Pla2g2e, Micos10, Capzb, Ubr4, Rcc2, Fblim1,
Zfp933, Mthfr, Clcn6, Srm, Ube4b, Slc25a33, Tnfrsf9, Gm23405, ENSMUSG00000090057, Mrpl20, Sema3e, Gm42451, ENSMUSG00000067719, Slc30a3, Gm9924, Mir3473e, Rbks, Fgfr3, ENSMUSG00000106896, Htt, Acox3, Gm24878, Jakmip1, Gm1043, Slc2a9,
Gm42552, Gm43184, Adgra3, Gm42460, C130083M11Rik, Smim20, Gm42564, Ube2k, Gm43343, Atp8a1, Gm5108, 1700071G01Rik, Dcun1d4, Tmem165, Cracd, ENSMUSG00000103529, Srp72, Tmprss11d, Cxcl1, Gm19619, Gm33370, Gm33100, Prkg2, Klhl8, Zfp951,
Gm43302, Gbp6, ENSMUSG00000106438, ENSMUSG00000105531, Sgsm1, Myo1h, Tmem116, Erp29, Anapc7, Cfap251, Gm42838, Ncor2, Tmem132b, Septin14, Gm29681, Gm42884, Lat2, Tmem120a, Trip6, ENSMUSG00000106435, Fam20c, Amz1, Gm43557, Zfp853, Arpc1b,
Cdk8, Uspl1, Mm2pr, Gm43332, Gm15997, Slc25a13, Asns, Mios, Met, ENSMUSG00000104030, 2210408F21Rik, Gm13844, Nup205, Fam180a, 8030453O22Rik, Agk, Zyx, Hoxa3, Gm28308, Hoxa7, Hoxa9, Hoxa11, ENSMUSG00000086427, ENSMUSG00000098435, ENSMUSG00000098717,
ENSMUSG00000098969, Creb5, Chn2, Scrn1, Fkbp14, Fkbp9, Gm25726, Prdm5, ENSMUSG00000085689, Rpia, Gm23485, St3gal5, Rnf181, Mat2a, Particl, Gm38114, Aup1, Htra2, Mob1a, Bola3, Gm43955, ENSMUSG00000040078, Arhgap25, Gm44198, Gm43937,
Gm26811, Nup210, Hdac11, ENSMUSG00000097693, 1810044D09Rik, Gm45218, Rybp, Gm23234, Gm44169, ENSMUSG00000099205, Gm43912, Hrh1, Tamm41, Efcab12, Cacna1c, Cecr2, Bid, ENSMUSG00000093023, Gm44227, ENSMUSG00000055818, Chd4, Rad51ap1, Ferry3, Cracr2a, 2310001H17Rik,
Olr1, Tmem52b, Ybx3, Apold1, Gm44086, Tm7sf3, Ssc5d, Clcn4, Mir5620, Zbtb45, Ptgir, Vasp, Ercc1, Zfp428, Rps19, Zfp526, Dedd2, Ccdc97, Rab4b, Hnrnpl, ENSMUSG00000109017, Zfp84, Zfp74, ENSMUSG00000063623, Zfp568,
Zfp146, Gm5113, ENSMUSG00000109049, Tyrobp, Cox6b1, Ffar2, Cd22, Cebpa, Gm45091, ENSMUSG00000108334, Ptov1, Pih1d1, Aldh16a1, Ruvbl2, Plekha4, Ppp1r15a, ENSMUSG00000003271, Lmtk3, Gm45487, Zdhhc13, Siglech, Ube3a, 1810008I18Rik, Selenos, Gm45081,
ENSMUSG00000087834, Cers3, Gm39027, ENSMUSG00000086628, Aen, Polg, ENSMUSG00000108599, Gm44951, Ndufs6b, Tm6sf1, Gm45014, Prss23, Serpinh1, ENSMUSG00000110195, Art1, Trim3, Gm23100, Ampd3, ENSMUSG00000077644, Plekha7, Gm45847, Gm45846, Arhgap17, Bola2, Slx1b,
Ino80e, Hirip3, Zfp771, Dctpp1, ENSMUSG00000108479, Prss36, Rusf1, Gm32816, Oat, Gm15582, ENSMUSG00000050066, Dock1, Mtg1, Sirt3, Psmd13, Pnpla2, Tspan4, Dusp8, ENSMUSG00000109958, Gm44999, Insr, Gm44761, Gm44784, ENSMUSG00000109995, Gm45680,
Spaca7, ENSMUSG00000097421, Cln8, Arhgef10, Gm45555, 2310008N11Rik, Rnf122, Pofut3, Gtf2e2, Leprotl1, Dlc1, Tusc3, ENSMUSG00000109759, Wdr17, Gm45540, Gm16178, Tll1, Naf1, Sh2d4a, Map1s, Use1, Colgalt1, Med26, Adgre5, Nfix,
Lonp2, Cbln1, Gm2694, ENSMUSG00000094257, Esrp2, 1810019D21Rik, Marveld3, Znrf1, Gm5357, Atp2c2, Cbfa2t3, A530010L16Rik, 2310022B05Rik, Tarbp1, Gucy1a2, Yap1, Gm45494, Bkgd, Taf1d, Mir199a-1, Yipf2, Timm29, Spc24, Cnn1, Ets1,
Gm47785, Srpra, Foxred1, Siae, Hspa8, Mir100hg, Mir125b-1, Gm28119, Usp2, Abcg4, Rps25, Trappc4, Atp5mg, Pts, Gm47077, Il18, Gm47828, Gm26868, Ppcdc, Cyp1a1, Parp6, Gm15507, ENSMUSG00000095956, Rpl4, Zwilch,
Ints14, Zfp609, Gm22145, Tln2, Tcf12, Mns1, Prtg, ENSMUSG00000111348, Gm21013, Gclc, Gm47430, ENSMUSG00000111839, Gm48842, 9330159M07Rik, Gm26611, Zic1, Pcolce2, Gm16127, Rasa2, Nck1, ENSMUSG00000099491, Nudt16l2, Twf2, Tlr9, Rassf1,
Sema3b, Gm20661, Celsr3, Gpd1l, Zbtb47, ENSMUSG00000097820, Gm47136, Clcn5, Plp2, Lonrf3, ENSMUSG00000080942, Apln, Map7d3, Rpl10, Dkc1, ENSMUSG00000082244, Vbp1, Tmem47, Zfx, Eda2r, Snx12, Chic1, ENSMUSG00000098262, Uprt, P2ry10b,
Diaph2, Armcx1, Tceal5, Tceal7, Mbtps2, Zrsr2, Vegfd, Uty, Lypla1, Gm37988, Gm16041, Pcmtd1, Rrs1, Sgk3, Mir206, Lincmd1, Mir133b, Gm37127, Gm25634, Hs6st1, Ankrd39, Actr1b, ENSMUSG00000103159, Inpp4a, Mgat4a,
Gm16152, ENSMUSG00000103531, Gm37707, Gm37309, Akap19, BC055402, Gm22371, Nop58, Wdr12, Cd28, Eef1b2, Ndufs1, ENSMUSG00000098850, Fzd5, Ikzf2, Gm28818, Tmbim1, Ttll4, Gm37744, ENSMUSG00000099204, Gm47791, 9930111H07Rik, B3gnt7, Gm28626, Chrng,
Ugt1a7c, Ugt1a6b, Glrp1, Gm29336, Mlph, Rab17, Asb1, Gal3st2b, Gm15427, Gm29461, ENSMUSG00000089791, Gm29013, Serpinb8, ENSMUSG00000101791, Lypd1, Gm37772, Gm25384, Gm29597, Gm28040, Golt1a, Kiss1, Adipor1, Lgr6, Gm26642, Elf3,
Tnnt2, Nr5a2, Nek7, Crb1, ENSMUSG00000101661, ENSMUSG00000100380, Gm28694, Gm37362, Tex50, Kifap3, Selp, Uck2, ENSMUSG00000102909, Aldh9a1, Dusp12, Gm26620, Gm10522, Dedd, Pex19, Atp1a4, Or10x1, Adss2, Desi2, ENSMUSG00000104520, H3f3a,
H3f3aos, Gm5533, Mtarc2, Tgfb2, Gm29491, Rrp15, ENSMUSG00000097784, Gm3809, Smyd2, ENSMUSG00000100872, Syt14, Gm38118, A330023F24Rik, Gm16897, Gm37334, Lats1, Epm2a, Ect2l, ENSMUSG00000111006, ENSMUSG00000089050, Echdc1, ENSMUSG00000110830, Hint3, Hddc2, Tspyl1,
Gm26564, Rpf2, ENSMUSG00000111665, Gm18305, ENSMUSG00000090708, Cep57l1, Prep, Gm47433, Gm47738, Mcu, Pldi, Sgpl1, Gm48077, ENSMUSG00000112710, Pbld1, ENSMUSG00000074999, 4930563J15Rik, ENSMUSG00000112619, A930033H14Rik, ENSMUSG00000052426, ENSMUSG00000112566, ENSMUSG00000112126, ENSMUSG00000084622, ENSMUSG00000112789, Krtap10-34,
Lrrc3, Cdc34, Arid3a, Gpx4, Rps15, 2310011J03Rik, Reep6, Rexo1, Dot1l, Timm13, Pip5k1c, Tle6, ENSMUSG00000090200, ENSMUSG00000111487, Nr1h4, Gm4800, Amdhd1, Ccdc38, Mir7211, Cradd, Gm34574, Gm48085, Gm20110, Myf5, Gm29685,
Rpl6l, ENSMUSG00000088553, Lgr5, ENSMUSG00000088397, Lyz1, Gm47341, Gm15961, Gm50454, Xpot, D930020B18Rik, Sros1, Ppm1h, Mir8104, Gm47582, Gm30539, Tspan31, A730063M14Rik, Gm23664, Lrp1, Gm48815, Stat6, Hsd17b6, Naca, Erbb3, Rps26,
Ikzf4, Cdk2, Gm11959, Ewsr1, Rhbdd3, Aebp1, Tns3, ENSMUSG00000073145, Fbxo48, Eldr, Gm12022, ENSMUSG00000103828, Bcl11a, Vrk2, Rtn4, Sptbn1, Gm12107, Il9r, Dock2, Pttg1, Ifi47, ENSMUSG00000082116, Flt4, Jade2, ENSMUSG00000108218,
Uqcrq, Il4, Csf2, Gm5038, Or2t44, Trim11, 2310058D17Rik, 2610507I01Rik, Pld6, ENSMUSG00000098349, Drg2, Gm12303, Rangrf, 9130213A22Rik, Nlgn2, Tmem256, Clec10a, Gp1ba, Spag7, Rpain, Nup88, Gm23226, Ankfy1, Ncbp3, Or1e1,
Tsr1, Sgsm2, ENSMUSG00000084224, Glod4, Mrm3, Cpd, ENSMUSG00000077442, Myo18a, Ift20, Tnfaip1, Gm11196, Crlf3, Gm17268, Unc45b, Gm23951, Gm11430, ENSMUSG00000099291, ENSMUSG00000104856, ENSMUSG00000098641, ENSMUSG00000104896, ENSMUSG00000098925, ENSMUSG00000105115, ENSMUSG00000108634, 4930556N13Rik, Tom1l1,
Lrrc59, Phospho1, Abi3, Gngt2, Hoxb5os, Sp2, Arl5c, Ormdl3, Krtap2-4, Gm11566, Krt16, Gm12348, Fkbp10, Kcnh4, Stat5a, Stat3, Ezh1, Ramp2, Mpp3, Gm11585, ENSMUSG00000086283, Gm11659, Cyb561, Gm9910, Taco1,
Tcam1, Scn4a, Polg2, Arsg, Fam20a, Dnai2, Cd300a, Nt5c, Itgb4, Fbf1, Mxra7, Gm16045, Gm34418, Tmc8, Syngr2, Gm20708, ENSMUSG00000085434, Tha1, Ccdc40, Tbc1d16, Card14, Alyref, Anapc11, Cd7, Gm11866,
Kif3c, Gm48122, Wdcp, Gm48076, Ttc32, Cpsf3, ENSMUSG00000062352, 5430401H09Rik, Gm34047, Arl4a, Arl4aos, Gm47431, Sptssa, ENSMUSG00000088389, Gm24066, Mis18bp1, Gm49384, L2hgdh, Dmac2l, Pygl, Gm48847, ENSMUSG00000114028, ENSMUSG00000077785, Gm48823, Map3k9,
ENSMUSG00000113303, Zfyve1, Entpd5, Bbof1, Vrtn, Tmed8, Samd15, Ahsa1, Vipas39, ENSMUSG00000106561, Sptlc2, Ptpn21, Gm47109, Gm47116, Gm47139, Rin3, Lyset, Moap1, Ifi27, Bdkrb2, Gm19554, Vrk1, Mir377, ENSMUSG00000098618, Hsp90aa1,
ENSMUSG00000091498, Tdrd9, ENSMUSG00000113830, Pacs2, Crip1, ENSMUSG00000094134, Zfp386, ENSMUSG00000065685, Gm28155, Actn2, ENSMUSG00000088112, Gm7537, H2ac15, H2bc15, ENSMUSG00000105580, H2bc22, H2ac22, ENSMUSG00000106281, H2ac10, ENSMUSG00000105109, H3c3, Trim38, Slc17a2, Slc17a4, Ripor2,
Mrs2, Gm23206, Gm22330, ENSMUSG00000085620, Nqo2, Gm47709, ENSMUSG00000100022, Gm47509, Tfap2a, Gfod1, Mirlet7d, Wnk2, Ninj1, Fgd3, Ogn, 2310081J21Rik, Shc3, Gm26651, Nfil3, Sfxn1, Prr7, Dok3, B4galt7, Mir6369, Gm47359,
ENSMUSG00000113257, Ptch1, Prxl2c, ENSMUSG00000110393, Tent4a, ENSMUSG00000113796, Lpcat1, ENSMUSG00000113923, Gm31219, Gm34585, Tent2, Arsb, Gm47210, ENSMUSG00000093106, Lhfpl2, Polk, Gm807, Cdk7, Gm47851, AI197445, Cspg4b, ENSMUSG00000088814, ENSMUSG00000114962, Arl15, A430090L17Rik,
Fst, Gm47040, Kctd6, Atxn7, Thoc7, Slc4a7, Kcnk5, Anxa7, Synpo2l, Gm37590, Gm47601, Polr3a, Gm47907, Gm47921, Anxa11, Ankrd28, Dph3, Oxnad1, Tmem273, Wdfy4, Ddhd1, Mir5131, Gch1, Ang2, ENSMUSG00000105548,
Trav22, Trdj1, Trdd2, Traj35, Traj36, Ap1g2, Ipo4, Sdr39u1, Ift88, Il17d, Xpo4, Shisa2, Gm18146, Neil2, Fzd3, Nuggc, Ptk2b, ENSMUSG00000080432, 1700120O09Rik, Nkx2-6, ENSMUSG00000092499, Chmp7, Gm49417, Mlnr-ps, Gm41206,
Rcbtb2, Med4, Zfp957, Wbp4, Gm9302, Commd6, ENSMUSG00000114980, ENSMUSG00000089297, Gm49035, Dock9, Gpr18, Oxct1, ENSMUSG00000087221, Lmbrd2, Skp2, Ugt3a1, ENSMUSG00000115441, Gm38234, ENSMUSG00000094031, ENSMUSG00000115161, Rida, Pop1, Gm24771, Gm49224, Gm49282,
Rrm2b, ENSMUSG00000115249, Gm22353, Gm49255, Abra, Gm24751, Gm25093, ENSMUSG00000115339, Sntb1, Gm49210, Fam91a1, Mtss1, Gm36677, Dnaaf11, Tg, Gm17140, Zfat, Mroh5, ENSMUSG00000116256, Gm28113, Gm9568, Iqank1, Mroh1, Lrrc24, Gm49540,
Mb, ENSMUSG00000116298, Csf2rb, ENSMUSG00000099059, ENSMUSG00000115854, Gm36738, Cyth4, Card10, Lgals2, Gga1, ENSMUSG00000085802, ENSMUSG00000106626, Syngr1, Gm17597, Pheta2, n-R5s41, Mir3080, ENSMUSG00000075511, 7530416G11Rik, Wnt7b, Lncppara, ENSMUSG00000088357, Cerk, ENSMUSG00000086424, Mapk11,
Arsa, Acr, ENSMUSG00000096784, ENSMUSG00000095638, Pfkm, Senp1, ENSMUSG00000097150, Or8s16, Tuba1b, Gm17349, Lima1, Gm49494, ENSMUSG00000115856, Smagp, Nr4a1, Krt88, Tns2, Gm49480, Zfp385a, Ciita, Gm9961, Gm33155, 2310015D24Rik, Cep20, Snai2,
Gm49684, Klhl22, Dgcr2, Gm20518, Zdhhc8, Ranbp1, Trmt2a, Septin5, Camk2n2, ENSMUSG00000116922, AU015336, Atp13a4, Gm18237, Ncbp2, Ncbp2as2, Gm26419, Lrch3, Slc12a8, Itgb5, Fam162a, Mix23, Rabl3, Gtf2e1, Ndufb4, ENSMUSG00000081444,
Mir6540, Gm49735, ENSMUSG00000096684, Gm15640, Nectin3, Adgrg7, ENSMUSG00000097896, Or5k8, Gm49627, ENSMUSG00000055972, Cldn8, Gm49618, Hlcs, Brwd1, ENSMUSG00000117289, Scaf8, Tmem181a, ENSMUSG00000095980, Psmb1, 6330415G19Rik, Flywch1, Pdia2, Arhgdig, Ergic1, Mir3083,
Ilrun, ENSMUSG00000087693, Cmtr1, Ubash3a, Cbs, ENSMUSG00000097305, Rasal3, H2-Ea, Ppt2, Tnxb, Lsm2, ENSMUSG00000073415, Vars1, Ly6g6f, D17H6S53E, Gm20522, H2-Q4, ENSMUSG00000079505, Sfta2, Abcf1, H2-T24, 2410017I17Rik, ENSMUSG00000092317, H2-M10.1, Trim40,
Gabbr1, Or10al7, Crisp2, Enpp5, Spats1, Nfkbie, Slc29a1, 1600014C23Rik, Gtpbp2, Ccnd3, Gm20517, Bysl, Med20, Treml2, Tspo2, ENSMUSG00000117111, Sult1c2, Uhrf1, Nrtn, Pspn, Crb3, Fer, Gm17133, Themis3, Gm31328,
Ttc27, Gm50028, Dhx57, Slc8a1, Gm22386, Gm4601, Gm19696, ENSMUSG00000096415, Abcg8, ENSMUSG00000095035, C330024C12Rik, Mcfd2, ENSMUSG00000117361, Fshr, Mettl4, 2700099C18Rik, Gm7400, Gm50024, Mpp7, Thoc1, Gm10269, Gm26658, Snora74a, Pcdhb21, Arhgap26,
Tmed7, Eif1a, Ap3s1, Atg12, Gm49972, ENSMUSG00000093158, Gm49975, Dtwd2, Gm16283, Ablim3, Gm37774, Sh3tc2, Htr4, ENSMUSG00000118163, Impa2, Gm4402, Mbd2, Ctif, F830208F22Rik, Naa12, Txnl4a, ENSMUSG00000118254, Gm50416, Timm21, Fbxo15,
Mir6985, Pacs1, Eif1ad, Banf1, Ccdc85b, Ehbp1l1, Gm16538, Mir6988, Ppp1r14b, Bscl2, Gng3, Mta2, ENSMUSG00000114220, Prpf19, Ms4a19, Ms4a1, Gm28935, Gm37997, Gm50243, 2410080I02Rik, ENSMUSG00000058927, ENSMUSG00000118001, Mlana, Lipo3, ENSMUSG00000118513,
Gm50140, ENSMUSG00000117990, Ppp1r3c, Golga7b, Gm16541, ENSMUSG00000025194, ENSMUSG00000117796, Gm25482, Sfxn3, Kazald1, ENSMUSG00000100417, Btrc, ENSMUSG00000114673, Ldb1, Elovl3, Sh3pxd2a, Gm50281, Xpnpep1, Pdcd4, Gucy2g, Gm22271, Habp2, Casp7, 4930449E18Rik, Pnlip,
Slc18a2, Gm29261, Acbd7, ENSMUSG00000081005, Gm13391, Gm37340, Gm26478, ENSMUSG00000083900, Il15ra, Hacd1, Gm13347, Pdss1, ENSMUSG00000069136, Il1rn, Noxa1, Paxx, ENSMUSG00000087595, Tmem250, Gpsm1, Dbhos, Gm25541, Rxra, ENSMUSG00000089597, Gle1, Zer1,
ENSMUSG00000084143, Mir6998, Exosc2, Gm37169, Fpgs, Cdk9, Niban2, Gm13523, Mapkap1, Fbxw2, Psmd5, ENSMUSG00000083533, Crb2, ENSMUSG00000085201, Mir181a-2, Mir181b-2, Gm13474, Gm13481, ENSMUSG00000085357, Gm13488, ENSMUSG00000083449, Gm13572, ENSMUSG00000086603, Psmd14, ENSMUSG00000083018,
Gm13565, Csrnp3, Dcaf17, Mettl8, Hat1, Rpl36a-ps4, ENSMUSG00000081801, Ube2l6, Prg3, Ptpmt1, ENSMUSG00000091037, Gm13778, Chrm4, Alkbh3os1, Cat, ENSMUSG00000077236, Gm45346, Gpr176, n-R5s204, Ubr1, Lcmt2, Eif3j1, ENSMUSG00000104603, Spg11, Coxfa4l3,
ENSMUSG00000086416, Shc4, Eid1, Ncaph, Dusp2, Gm52974, Acoxl, Morrbid, ENSMUSG00000103532, ENSMUSG00000087528, Idh3b, ENSMUSG00000086250, ENSMUSG00000085709, Gm14093, Gm25866, Gm14125, Zfp1001, Cst7, Gins1, Trib3, Gm14164, Defb19, Dusp15, Efcab8, Eif2s2,
Mmp24os1, Spag4, Epb41l1, ENSMUSG00000074629, Gm25129, Srsf6, Snx21, Sulf2, ENSMUSG00000085129, Gm20490, Vapb, Gnasas1, ENSMUSG00000098342, ENSMUSG00000098535, Prelid3b, Adrm1, Rps21, Mir3091, Gata5, Mir133a-2, Mir124a-3, ENSMUSG00000098051, Zbtb46, Slc7a14, Gm37834,
Gm37592, Spry1, Gm42922, Gm43820, Gm6069, Gm37826, Gm38357, Gm37261, Gm37229, Gm37202, Gm37007, 1700007F19Rik, ENSMUSG00000104586, Siah2, 4930593A02Rik, Gm37488, Gm22279, 4931440P22Rik, Gm37685, ENSMUSG00000077487, Rps3a1, Gm37933, Lrba, Lmna, Rxfp4,
Zbtb7b, Flad1, Tpm3, Gm38411, Tuft1, ENSMUSG00000085250, Rfx5, Mir8099-1, Bola1, Gm22341, ENSMUSG00000106227, Cd2, Gm42941, Gm25199, Rhoc, 4930564D02Rik, ENSMUSG00000104835, ENSMUSG00000000562, Gm53046, ENSMUSG00000074344, Sort1, Gm12525, Aknad1, ENSMUSG00000106108, Gm26544,
F3, Gm43823, Gm43158, Dnttip2, Mir7657, Gm43568, Usp53, Synpo2, Tifa, Cfi, Gm42449, Gm23011, Gm567, 1110002E22Rik, Gm43691, Adh7, Sh3glb1, Clca3b, Odf2l, Ccn1, ENSMUSG00000105698, Fubp1, Dnajb4, Gm43833, Gm25757,
Rabggtb, ENSMUSG00000065463, Gm24494, Ptger3, ENSMUSG00000099186, Sdcbp, ENSMUSG00000084215, Gm12918, Ccne2, C9orf72, ENSMUSG00000084828, Gm12388, ENSMUSG00000082008, Dnajb5, Tpm2, Rnf38, ENSMUSG00000102880, Tbc1d2, Rps15a-ps8, Epb41l4b, Ptpn3, Gm12538, Dnajc25, Shoc1, Susd1,
ENSMUSG00000073843, Cdk5rap2, Gm11234, ENSMUSG00000081890, Nfib, Cdkn2a, Gm12638, ENSMUSG00000081030, ENSMUSG00000085710, E130102H24Rik, Gm17662, Pcsk9, Lrrc42, Ift25, Slc1a7, Tut4, ENSMUSG00000084673, ENSMUSG00000098491, Plk3, Rimkla, Cap1, Stk40, Map7d1, Zmym4, Sfpq,
Gjb3, Phc2, Nhsl3, ENSMUSG00000082468, Fam167b, ENSMUSG00000077323, Gm28872, Snora73a, Snora73b, Snhg3, Phactr4, Gpr3, Tmem222, Nudc, Nr0b2, Cnksr1, Trim63, Man1c1, Myom3, Pnrc2, 1700037C06Rik, Ldlrad2, Alpl, Gm13047, Efhd2,
Kazn, Dhrs3, Zfp268, Miip, Fv1, ENSMUSG00000094320, Fbxo6, Fbxo44, Fbxo2, Gm16188, Gpr157, Ca6, Klhl21, Espn, Rpl22, Gm25880, Ssu72, Tmem278, Acap3, Pusl1, C1qtnf12, AW011738, Cdk6, Gtpbp10, Abcb1b,
Gm5106, ENSMUSG00000085352, Gm26954, Rint1, Tomm7, Klhl7, Slc4a2, Drc11l, Nub1, ENSMUSG00000088842, ENSMUSG00000092344, Gm22656, ENSMUSG00000105032, Ost4, Cgref1, Preb, Ppp1cb, Gm43312, Gm15613, Gm42965, ENSMUSG00000085166, Gm22249, Gm16015, Tmem156, Gm42646,
Gm33167, Tmem33, Gm40314, Slain2, Ociad2, Fip1l1, Clock, Gm7467, Adgrl3, Albfm1, Gm24623, 2310034O05Rik, Plac8, ENSMUSG00000097877, Spp1, Gbp10, Lrrc8d, Gm43422, Brdt, Glmn, Rpap2, Gm26692, ENSMUSG00000105421, Slc26a1, Pus1,
ENSMUSG00000105376, ENSMUSG00000106191, Gm43094, ENSMUSG00000085713, Mlec, Gm13832, ENSMUSG00000094377, ENSMUSG00000096243, B230112J18Rik, Gm43052, Gm43051, 4930413E15Rik, Sdsl, Oas3, Gm43069, ENSMUSG00000118628, Gm15842, P2rx4, Tmem120b, Gm38102, Mlxip, Gm15747, Ccdc62, Dhx37, Stx2,
Chchd2l2, Rabgef1, Tmem270, Gm50473, Gm50474, Styxl1, Mdh2, Slc12a9, Mospd3, Pcolce, Pilrb1, Mblac1, Gpc2, Stag3, Gm43720, Pdgfa, Mir339, Rbakdn, Bhlha15, Pdx1, Plut, Flt3, Gm26597, ENSMUSG00000087647, Hmgb1,
Pds5b, Col1a2, Gm43921, Sem1, Tac1, Thsd7a, Asb15, Irf5, ENSMUSG00000087846, Tmem209, Ssmem1, Gm43154, Gm13857, Gm13861, Slc23a4, Stmp1, Gm23010, Mkrn1, Gm10244, Braf, Prss37, Trbd1, Tas2r144, Zfp783, AI854703,
Gm7932, Igf2bp3, Hoxa4, ENSMUSG00000099248, Nt5c3, Tnip3, Gm31520, Krcc1, Mir8112, Polr1a, Ptcd3, Gm44202, Hk2, ENSMUSG00000079511, Ccdc142, ENSMUSG00000108780, Dguok, ENSMUSG00000108525, Add2, Gm44292, 4930512J16Rik, Chchd6, Slc25a26, Itpr1, Brpf1,
Gm43935, Creld1, Gm44331, Gm17482, Or6d14, Depp1, Bms1, Zfp9, Hdhd5, M6pr, 1700063H04Rik, Gm16557, Gdf3, Slc2a3, 1700027F06Rik, Cdca3, Usp5, Mir7045, ENSMUSG00000107368, Ccnd2, ENSMUSG00000056771, Gm44371, Gm44067, Klra3, Klra1,
Gm17088, Bcl2l14, Gpr19, Hebp1, Gm44401, Gm44312, Bcat1, Irag2, ENSMUSG00000086863, Bhlhe41, ENSMUSG00000085414, Ppfibp1, Tmem238, Isoc2b, Sbk2, Gm45146, Zscan5b, Zfp667, Zfp773, ENSMUSG00000109762, Chmp2a, Bbc3, Gng8, Ppp5c, Gm45219,
ENSMUSG00000108854, Polr1g, A930016O22Rik, Gemin7, Ceacam20, Ceacam10, Rabac1, B9d2, Sptbn4, Blvrb, Zfp607a, Zfp36, Zfp420, Nfkbid, Arhgap33os, Lrp3, Dpy19l3, Gm37452, Uri1, 2610021A01Rik, Zfp141, Zfp819, Spib, ENSMUSG00000074141, Pnkp,
Ntf5, Fgf21, Spaca4, ENSMUSG00000109602, Spty2d1, Gm32031, Nipa2, ENSMUSG00000087178, Gm44643, Klf13, Mef2a, Pgpep1l, Gm44809, Gm44851, Gm15880, Fsd2, Abhd17c, ENSMUSG00000109341, Gm25345, Gm8309, Pak1, Lrrc32, Gm45591, Pgm2l1, Gm34821,
Coa4, Mrpl48, Pgap2, Stim1, ENSMUSG00000110033, Hbb-bt, Ppfibp2, Dennd2b, Zbed5-ps, ENSMUSG00000109808, ENSMUSG00000109968, Gm15500, ENSMUSG00000030664, Sox6, Vwa3a, Gm44661, Kdm8, Tlcd3b, Gm23445, Cd2bp2, Phkg2, Zfp668, Bag3, Gm44892, Gm45683,
Inpp5a, Paox, Or12j3, Ifitm2, Gm45717, Cdhr5, Krtap5-24, Ins2, Fgf15, ENSMUSG00000096999, Mrgprf, Arhgef18, Zfp358, Gm45073, Abhd13, Rps16-ps3, Gm6524, Gm33326, Tdrp, BB014433, Gm45274, Myom2, Gm24469, Agpat5, ENSMUSG00000110530,
Gm20786, Nek5, Polb, Ppp2cb, Trmt9b, Vps37a, Cnot7, Gm6329, ENSMUSG00000084954, Acsl1, Gm45830, ENSMUSG00000076392, ENSMUSG00000110318, Galnt7, Clcn3, ENSMUSG00000045746, Cpe, Msmo1, Csgalnact1, ENSMUSG00000087408, Crtc1, ENSMUSG00000110052, Pgpep1, Mast3, Il15,
Syce2, Klf1, Gm22428, Gnao1, Gm30606, Ciapin1, Coq9, Cnot1, 4930513N10Rik, Gm45297, Ciao2b, ENSMUSG00000080021, Cenpt, ENSMUSG00000110586, Pskh1, Smpd3, ENSMUSG00000102271, Mir3108, Dhodh, ENSMUSG00000118613, Mir1957b, Gm30052, Osgin1, Cotl1, Irf8,
Mthfsd, Zfp469, Cdt1, Gm45743, Mir7080, Map10, Ntpcr, Casp4, Maml2, Fut4, Olfm2, Rab3d, Acp5, Gm48478, Gm10701, Dpy19l1, Igsf9b, Gm38346, Gm25630, ENSMUSG00000086984, Zfp202, Scn3b, 1700063D05Rik, Sorl1, ENSMUSG00000111167,
Gm47230, Phldb1, Gm48719, Mpzl2, Gm47528, Zpr1, Gm47544, Gm47160, Ttc12, Gm8959, ENSMUSG00000099213, Rcn2, 1700041C23Rik, Scamp2, Ulk3, Clk3, Rec114, Gm49759, Gm20275, Smad3, Gm2553, 1700055C04Rik, Uchl4, Map2k1, Slc24a1,
ENSMUSG00000095892, Ankdd1a, Pif1, Gm55596, Gm15563, C2cd4a, Gm28731, ENSMUSG00000098412, ENSMUSG00000097211, Gm27255, Arpp19, Gm37871, Gm47829, Gsta13, Myo6, ENSMUSG00000102882, Gm23176, 9430037G07Rik, Bcl2a1a, Minar1, ENSMUSG00000111666, Dipk2a, Chst2, Atr, 1700065D16Rik,
Lrrc78, Gm38314, ENSMUSG00000118396, 4930447F24Rik, Iho1, Klhdc8b, Gm42494, Cmtm6, Gm18489, Dlec1, ENSMUSG00000111533, Gm47064, ENSMUSG00000110730, Gm34425, Gm39460, Gm47097, Abhd5, Gm35454, Exosc7, Zdhhc3, Gm23323, Ppp2r3d, Ccdc120, Hdac6, Suv39h1,
ENSMUSG00000088211, Slc38a5, 5730405O15Rik, Timp1, Upf3b, Rhox7-ps1, 6030498E09Rik, Sash3, Stk26, Gm773, Mtmr1, Slc6a8, Idh3g, Ssr4, Gab3, Mir223hg, Gm14842, Gm19200, Nxf2, Radx, Prps1, ENSMUSG00000081187, Gm24460, Pdha1, Gm15203
